# dihydrolipoyllysine-residue glutaryltransferase activity

Organism: Drosophila melanogaster
Source: Gene Ontology annotations
Aspect: molecular function
Evidence codes: ISS sequence or structural similarity

Catalysis of the reaction: N6-[(R)-dihydrolipoyl]-L-lysyl-[protein] + glutaryl-CoA = CoA + N6-[(R)-S8-glutaryldihydrolipoyl]-L-lysyl-[protein].

Genes annotated directly (1):
- CG5214 (uncharacterized protein): enables, ISS

Identifier: GO:0120571
Parent terms: is a acyltransferase activity, transferring groups other than amino-acyl groups
